Organism: Homo sapiens
Source: Harmonizome dataset HPO Gene-Disease Associations
Set type: phenotype
Association: gene-phenotype associations by mapping disease genes to disease phenotypes
Measurement: association by data aggregation

Genes (80):
- ABCD4 (ATP binding cassette subfamily D member 4)
- ACTA2 (actin alpha 2, smooth muscle)
- ACVRL1 (activin A receptor like type 1)
- ADAMTSL2 (ADAMTS like 2)
- AGPAT2 (1-acylglycerol-3-phosphate O-acyltransferase 2)
- ALMS1 (ALMS1 centrosome and basal body associated protein)
- ARHGAP31 (Rho GTPase activating protein 31)
- BANF1 (barrier to autointegration nuclear assembly factor 1)
- BMPR2 (bone morphogenetic protein receptor type 2)
- BSCL2 (BSCL2 lipid droplet biogenesis associated, seipin)
- CACNA1D (calcium voltage-gated channel subunit alpha1 D)
- CAV1 (caveolin 1)
- CCN2 (cellular communication network factor 2)
- CCR6 (C-C motif chemokine receptor 6)
- CHST3 (carbohydrate sulfotransferase 3)
- CLCN7 (Cl-/H+ antiporter 7)
- COL1A1 (collagen type I alpha 1 chain)
- COL1A2 (collagen type I alpha 2 chain)
- COX7B (cytochrome c oxidase subunit 7B)
- DOCK6 (dedicator of cytokinesis 6)
- EIF2AK4 (eukaryotic translation initiation factor 2 alpha kinase 4)
- ENG (endoglin)
- EOGT (EGF domain specific O-linked N-acetylglucosamine transferase)
- FBN1 (fibrillin 1)
- FIG4 (FIG4 phosphoinositide 5-phosphatase)
- FLNA (filamin A)
- FOS (Fos proto-oncogene, AP-1 transcription factor subunit)
- FOXF1 (forkhead box F1)
- GATA6 (GATA binding protein 6)
- GBA1 (glucosylceramidase beta 1)
- GDF2 (growth differentiation factor 2)
- GJA1 (gap junction protein alpha 1)
- HBB (hemoglobin subunit beta)
- HLA-B (major histocompatibility complex, class I, B)
- HLA-DRB1 (major histocompatibility complex, class II, DR beta 1)
- HSPG2 (heparan sulfate proteoglycan 2)
- IDUA (alpha-L-iduronidase)
- IKBKG (inhibitor of nuclear factor kappa B kinase regulatory subunit gamma)
- IL12B (interleukin 12B)
- IRF5 (interferon regulatory factor 5)
- JAK2 (Janus kinase 2)
- KIAA0319L (KIAA0319 like)
- LIFR (LIF receptor subunit alpha)
- LIPA (lipase A, lysosomal acid type)
- MGP (matrix Gla protein)
- MLX (MAX dimerization protein MLX)
- MPL (MPL proto-oncogene, thrombopoietin receptor)
- MT-CO1 (mitochondrially encoded cytochrome c oxidase I)
- MT-CO2 (mitochondrially encoded cytochrome c oxidase II)
- MT-CO3 (mitochondrially encoded cytochrome c oxidase III)
- MT-ND1 (mitochondrially encoded NADH dehydrogenase 1)
- MT-ND4 (mitochondrially encoded NADH dehydrogenase 4)
- MT-ND5 (mitochondrially encoded NADH dehydrogenase 5)
- MT-ND6 (mitochondrially encoded NADH dehydrogenase 6)
- MT-TF (mitochondrially encoded tRNA phenylalanine)
- MT-TH (mitochondrially encoded tRNA histidine)
- MT-TL1 (mitochondrially encoded tRNA leucine 1 (UUA/G))
- MT-TQ (mitochondrially encoded tRNA glutamine)
- MT-TS1 (mitochondrially encoded tRNA serine 1 (UCN))
- MT-TS2 (mitochondrially encoded tRNA serine 2 (AGU/C))
- MT-TW (mitochondrially encoded tRNA tryptophan)
- NFIX (nuclear factor I X)
- NFU1 (NFU1 iron-sulfur cluster scaffold)
- NOD2 (nucleotide binding oligomerization domain containing 2)
- NOTCH1 (notch receptor 1)
- PDSS1 (decaprenyl diphosphate synthase subunit 1)
- RBPJ (recombination signal binding protein for immunoglobulin kappa J region)
- SARS2 (seryl-tRNA synthetase 2, mitochondrial)
- SCARB2 (scavenger receptor class B member 2)
- SFTPA2 (surfactant protein A2)
- SFTPB (surfactant protein B)
- SLC37A4 (solute carrier family 37 member 4)
- SMAD4 (SMAD family member 4)
- SMAD9 (SMAD family member 9)
- SNX10 (sorting nexin 10)
- TBX2 (T-box transcription factor 2)
- TBX4 (T-box transcription factor 4)
- TCIRG1 (T cell immune regulator 1, ATPase H+ transporting V0 subunit a3)
- THPO (thrombopoietin)
- TNFSF11 (TNF superfamily member 11)

Gene set: pulmonary hypertension
Increased VASCULAR RESISTANCE in the PULMONARY CIRCULATION, usually secondary to HEART DISEASES or LUNG DISEASES.. A syndrome with pathological changes in the pulmonary arteries and impaired PULMONARY CIRCULATION that can be the result of PULMONARY HYPERTENSION. Ayerza syndrome is characterized by slowly developing ASTHMA; BRONCHITIS; DYSPNEA; and CYANOSIS in association with POLYCYTHEMIA. (Experimental Factor Ontology, EFO_0001361)
Link: http://compbio.charite.de/hpoweb/showterm?id=HP:0002092
